Pathway: Amlodipine Action Pathway
Species: Homo sapiens
Database: PathWhiz, Enrichment Map gene sets
Identifier: PW000391

Genes (47):
- KCNQ1 (potassium voltage-gated channel subfamily Q member 1)
- SNTB1 (syntrophin beta 1)
- ATP1A4 (ATPase Na+/K+ transporting subunit alpha 4)
- KCNK1 (potassium two pore domain channel subfamily K member 1)
- KCNJ11 (potassium inwardly rectifying channel subfamily J member 11)
- KCNJ5 (potassium inwardly rectifying channel subfamily J member 5)
- ATP1B2 (ATPase Na+/K+ transporting subunit beta 2)
- CHRM2 (cholinergic receptor muscarinic 2)
- PLN (phospholamban)
- SNTB2 (syntrophin beta 2)
- ATP1B4 (ATPase Na+/K+ transporting family member beta 4)
- TPM2 (tropomyosin 2)
- RYR2 (ryanodine receptor 2)
- ATP1A2 (ATPase Na+/K+ transporting subunit alpha 2)
- ATP1B1 (ATPase Na+/K+ transporting subunit beta 1)
- FXYD2 (FXYD domain containing ion transport regulator 2)
- ATP1A3 (ATPase Na+/K+ transporting subunit alpha 3)
- ATP2A2 (ATPase sarcoplasmic/endoplasmic reticulum Ca2+ transporting 2)
- KCNJ3 (potassium inwardly rectifying channel subfamily J member 3)
- KCND3 (potassium voltage-gated channel subfamily D member 3)
- DLG1 (discs large MAGUK scaffold protein 1)
- ABCC8 (ATP binding cassette subfamily C member 8)
- KCNJ8 (potassium inwardly rectifying channel subfamily J member 8)
- KCNH2 (potassium voltage-gated channel subfamily H member 2)
- PRKAR1A (protein kinase cAMP-dependent type I regulatory subunit alpha)
- ATP1B3 (ATPase Na+/K+ transporting subunit beta 3)
- CACNA1C (calcium voltage-gated channel subunit alpha1 C)
- PRKACA (protein kinase cAMP-activated catalytic subunit alpha)
- SNTA1 (syntrophin alpha 1)
- CACNB1 (calcium voltage-gated channel auxiliary subunit beta 1)
- KCNIP2 (potassium voltage-gated channel interacting protein 2)
- HCN4 (hyperpolarization activated cyclic nucleotide gated potassium channel 4)
- ALG10B (ALG10 alpha-1,2-glucosyltransferase B)
- ADRB1 (adrenoceptor beta 1)
- KCNE1 (potassium voltage-gated channel subfamily E regulatory subunit 1)
- CACNA1H (calcium voltage-gated channel subunit alpha1 H)
- CACNA1G (calcium voltage-gated channel subunit alpha1 G)
- KCNJ2 (potassium inwardly rectifying channel subfamily J member 2)
- ATP1A1 (ATPase Na+/K+ transporting subunit alpha 1)
- KCNA5 (potassium voltage-gated channel subfamily A member 5)
- SCN5A (sodium voltage-gated channel alpha subunit 5)
- CACNA2D2 (calcium voltage-gated channel auxiliary subunit alpha2delta 2)
- ABCC9 (ATP binding cassette subfamily C member 9)
- TPM1 (tropomyosin 1)
- SLC8A1 (solute carrier family 8 member A1)
- KCNJ4 (potassium inwardly rectifying channel subfamily J member 4)
- KCNE2 (potassium voltage-gated channel subfamily E regulatory subunit 2)
